Organism: Bos taurus
Source: Gene Ontology annotations
Aspect: biological process
Evidence codes: IEA electronic annotation

Genes annotated directly (1):
- ROS1 (ROS proto-oncogene 1, receptor tyrosine kinase): involved in, IEA

Further genes annotated to more specific terms (3):
- IL6ST (interleukin 6 cytokine family signal transducer)
- SRC (SRC proto-oncogene, non-receptor tyrosine kinase)
- YAP1 (Yes1 associated transcriptional regulator)

GO term: columnar/cuboidal epithelial cell development
The process whose specific outcome is the progression of a columnar/cuboidal epithelial cell over time, from its formation to the mature structure. A columnar/cuboidal epithelial cell is a cell usually found in a two dimensional sheet with a free surface. Columnar/cuboidal epithelial cells take on the shape of a column or cube.
Identifier: GO:0002066
Parent terms: is a epithelial cell development; part of columnar/cuboidal epithelial cell differentiation
Child terms with annotated genes: intestinal epithelial cell development (3)
